Prostate_Wang09_20genes
Homo sapiens, GeneSigDB

Table 3. Connectivity and gene significance of 20 selected hub genes

Tissue: Prostate
Study organism: Human
Platform: Illumina HumanWG 6 V2
Source paper: PMID 19996289, Table31

Genes (20):
ATAD2 AURKA CCNA2 CCNB2 CDCA2 CDCA5 CDK1 CEP55 DTL HJURP KIF15 KIF23 MELK NCAPG ORC1 PLK4 SKA1 TOP2A TPX2 TTK
